GO term: fatty acid omega-oxidation
Species: Bos taurus
Database: Gene Ontology annotations
Description: A fatty acid oxidation process in which the methyl group at the end of the fatty acid molecule (the omega carbon) is first oxidized to a hydroxyl group, then to an oxo group, and finally to a carboxyl group. The long chain dicarboxylates derived from omega-oxidation then enter the beta-oxidation pathway for further degradation.
Identifier: GO:0010430
Parent terms: is a fatty acid oxidation
Aspect: biological process
Evidence codes: IEA electronic annotation; ISS sequence or structural similarity

Genes annotated directly (2):
- ADH5 (alcohol dehydrogenase 5 (class III), chi polypeptide): involved in, ISS; IEA
- CYP4V2 (cytochrome P450 family 4 subfamily V member 2): involved in, IEA
